GO term: S-adenosyl-L-methionine:S-adenosyl-L-homocysteine antiporter activity
Species: Bos taurus
Database: Gene Ontology annotations
Description: Catalysis of the reaction: S-adenosyl-L-homocysteine(out) + S-adenosyl-L-methionine(in) = S-adenosyl-L-homocysteine(in) + S-adenosyl-L-methionine(out).
Identifier: GO:0180003
Parent terms: is a S-adenosyl-L-methionine transmembrane transporter activity; is a amino acid transmembrane transporter activity; is a purine nucleoside transmembrane transporter activity; is a antiporter activity; is a carboxylic acid transmembrane transporter activity; is a modified amino acid transmembrane transporter activity
Aspect: molecular function
Evidence codes: ISS sequence or structural similarity

Genes annotated directly (1):
- SLC25A26 (solute carrier family 25 member 26): enables, ISS
